Gene set: NLS-bearing protein import into nucleus (GO:0006607)
Species: Caenorhabditis elegans
Database: WormEnrichr library Coexpression Predicted GO Biological Process 2018
Set type: genes predicted for the term from their co-expression with genes already linked to it

Genes (195):
eif-2A, him-17, rict-1, prg-1, cpg-2, hop-1, cye-1, cdk-2, samp-1, meg-1, zyg-9, dagl-2, meg-3, acly-2, patr-1, par-4, mlh-1, hpr-17, pgap-1, drp-1, natc-1, ZK524.4, puf-6, usp28, tlk-1,
gla-3, ulp-1, npp-8, npp-5, cdk-1, mut-7, exos-4.2, tbp-1, hcp-1, rcor-1, bath-42, wago-4, npp-11, rnp-8, sun-1, klp-19, ifet-1, npp-6, cgh-1, lex-1, gld-1, let-99, mrp-7, slc-17.2, zwl-1,
npp-22, cpg-1, tim-1, ntl-2.2, npp-3, ints-2, imb-3, sqv-5, efa-6, puf-5, cid-1, ari-1.4, ints-1, mre-11, hcf-1, rga-3, nos-3, aka-1, tbc-2, orc-1, npp-7, cyb-2.2, tftc-3, mcm-10, drsh-1,
pam-1, uba-2, rnr-1, rpn-2, npp-14, oma-2, puf-8, psme-4, gfat-2, imb-2, crml-1, spn-4, msh-6, rpn-9, scc-1, egg-5, meg-4, czw-1, spd-5, cdt-2, xpo-7, gpd-1, marc-3, spt-16, plk-1,
efl-1, cdc-25.1, rpn-5, pole-1, zipt-2.4, cyp-31A2, sin-3, ulp-2, ufd-3, ect-2, cpb-3, cyp-31A3, hrde-1, uba-1, ced-3, pup-2, wee-1.3, sel-10, Y57A10A.31, C17G10.1, par-3, dna-2, sep-1, paa-1, zif-1,
elli-1, lin-5, kca-1, aptf-3, pash-1, mcm-7, isw-1, rod-1, F52B5.2, prmt-1, nos-1, puf-3, gon-14, ptr-2, F25G6.9, cept-2, ubq-1, hcp-4, ani-1, eri-1, mcm-4, msh-2, tpp-2, cdc-48.1, kin-4,
snpc-1.2, scc-2, srgp-1, ergo-1, usip-1, npp-10, zyg-12, gld-4, asb-1, pold-1, glp-1, slx-1, gld-3, mex-5, cku-70, nmy-2, C01F1.6, zyg-11, cup-5, rpa-1, spd-2, K12D12.5, mrp-4, F26F2.7, ife-3,
ima-2, meg-2, athp-2, hat-1, tbcd-1, rpn-1, npp-15, hsr-9, npp-21, mex-6, nasp-2, hira-1, T16G12.6, icp-1, rme-2, ubr-5, mes-1, npp-9, mex-1, edc-3
